Organism: Danio rerio
Source: Alliance of Genome Resources disease annotations
Evidence codes: IEA electronic annotation

Associated genes (1):
- cd40lg: implicated via orthology, IEA based on CD40LG (Hsa)

Further genes annotated to more specific terms (1):
ikbkg

Disease: CD40 ligand deficiency
A combined T cell and B cell immunodeficiency that is a X-linked immunodeficiency with hyperimmunoglobulin M (XHIM) affecting isotype switching and is caused by the absence of CD40 ligand which is normally expressed on activated CD4+ T cells. Individuals with this mutation are unable to switch from IgM to IgG, IgA and IgE.
Identifier: DOID:0060022
Synonyms: HIGM1; HIGM1 syndrome; HIGM1 syndromes; HIGMX-1; hyper-IgM immunodeficiency syndrome, type 1; Hyper IgM Syndrome 1
Parent terms: is a X-linked recessive disease; is a hyperimmunoglobulin syndrome; is a combined T cell and B cell immunodeficiency
Child terms with annotated genes: ectodermal dysplasia and immunodeficiency 1 (1)
